Organism: Danio rerio
Source: Alliance of Genome Resources disease annotations
Evidence codes: IEA electronic annotation

Associated genes (2):
- gcsha (glycine cleavage system protein H (aminomethyl carrier), a): implicated via orthology, IEA based on GCSH (Hsa)
- gcshb (glycine cleavage system protein H (aminomethyl carrier), b): implicated via orthology, IEA based on GCSH (Hsa)

Disease: multiple mitochondrial dysfunctions syndrome 7
A multiple mitochondrial dysfunctions syndrome characterized by a clinical spectrum ranging from neonatal fatal glycine encephalopathy to an attenuated phenotype of developmental delay, behavioral problems, limited epilepsy, and variable movement problems that has material basis in homozygous or compound heterozygous mutation in the GCSH gene on chromosome 16q23.
Identifier: DOID:0070733
Synonyms: GCSH-related condition; MMDS7
Parent terms: is a autosomal recessive disease; is a multiple mitochondrial dysfunctions syndrome
